Gene list: PMC6308911-mmc1.xlsx-ChEA IR IGH NGH-Unnamed 9 INSR
Species: Homo sapiens
Database: Enrichr library Rummagene kinases
Study: PMC6308911
Set type: gene sets mined from supplementary tables of open-access papers
Resource: https://rummagene.com/

Genes (105):
MTUS1, WDR41, RGS20, BCL2L1, TCF21, ACAN, EPHX2, HSPB7, ZDHHC20, FMO1, BMI1, ISM1, HNRNPA2B1, RC3H1, MX1, XRCC1, CYP7B1, OLFM2, AKR1B1, SERPINB9, OSTN, SLCO4C1, IGF2BP1, HIGD1A, RASL11A,
TNFRSF10D, TSPO, MET, APOB, DAB1, TNFRSF10C, SIPA1L1, ACTG2, CLEC3B, LEP, SEMA3D, MBNL2, CD38, IER3IP1, AVPR1A, IL33R, COL12A1, PCMTD2, EGFL6, CD151, STON2, OLFML1, LARP6, ANO4, GADD45A,
HSPB6, ETS2, SFRP2, GLIS1, MICALL1, IGF1, SLC24A3, HTRA4, NTN4, PI15, MX2, TAFA2, EPHB3, ST6GALNAC2, TRIL, KIT, ZRANB2, PCDH9, PLXDC2, TMEM119, FZD3, GPRC5C, GRB14, TNFRSF10B, SLC16A12,
COMMD3-BMI1, CYP19A1, SLC7A13, SLC35A3, ENC1, LIN7A, STMN2, ELMO1, ACVR2A, ITGA3, TERF1, ANK3, SNRPE, AKAP9, EEF1A2, TMEM165, ASGR1, TNFRSF10A, TRIOBP, SPATA13, MALT1, GABRA5, HAPLN1, SCRN2, ABCB5,
DUSP1, RNPEP, RAMP1, KCNAB1, CD1D
